Organism: Homo sapiens
Source: miEAA, miRTarBase mature

microRNAs (28):
- hsa-miR-3150b-3p
- hsa-miR-5190
- hsa-miR-423-5p
- hsa-miR-877-3p
- hsa-miR-4784
- hsa-miR-3612
- hsa-miR-5007-5p
- hsa-miR-4756-5p
- hsa-miR-6129
- hsa-miR-6127
- hsa-miR-6858-5p
- hsa-miR-4510
- hsa-miR-650
- hsa-miR-4276
- hsa-miR-4689
- hsa-miR-1249-5p
- hsa-miR-4779
- hsa-let-7b-5p
- hsa-miR-1321
- hsa-miR-4739
- hsa-miR-6133
- hsa-miR-1910-3p
- hsa-miR-6511a-5p
- hsa-miR-6130
- hsa-miR-335-5p
- hsa-miR-6797-5p
- hsa-miR-1827
- hsa-miR-765

microRNA set: SLC9A3R1
